Organism: Bos taurus
Source: Gene Ontology annotations
Aspect: molecular function
Evidence codes: IEA electronic annotation; ISS sequence or structural similarity

Genes annotated directly (1):
- NIT2 (nitrilase family member 2): enables, ISS; IEA

GO term: 2-oxoglutaramate amidase activity
Catalysis of the reaction: 2-oxoglutaramate + H2O = 2-oxoglutarate + NH3.
Identifier: GO:0106008
Parent terms: is a omega-amidase activity
